Organism: Homo sapiens
Source: Harmonizome dataset Reactome Pathways 2024
Set type: pathway
Association: protein-pathway associations from curated pathways
Measurement: association by literature curation

Genes (16):
- CDK5 (cyclin dependent kinase 5)
- CDK5R1 (cyclin dependent kinase 5 regulatory subunit 1)
- CRMP1 (collapsin response mediator protein 1)
- DPYSL2 (dihydropyrimidinase like 2)
- DPYSL3 (dihydropyrimidinase like 3)
- DPYSL4 (dihydropyrimidinase like 4)
- DPYSL5 (dihydropyrimidinase like 5)
- FES (FES proto-oncogene, tyrosine kinase)
- FYN (FYN proto-oncogene, Src family tyrosine kinase)
- GSK3B (glycogen synthase kinase 3 beta)
- NRP1 (neuropilin 1)
- PLXNA1 (plexin A1)
- PLXNA2 (plexin A2)
- PLXNA3 (plexin A3)
- PLXNA4 (plexin A4)
- SEMA3A (semaphorin 3A)

Gene list: CRMPs in Sema3A signaling
Link: https://reactome.org/PathwayBrowser/#/R-HSA-399956
